Gene list: MMP27
Species: Homo sapiens
Database: Harmonizome dataset Pathway Commons Protein-Protein Interactions
Description: matrix metallopeptidase 27. Proteins of the matrix metalloproteinase (MMP) family are involved in the breakdown of extracellular matrix in normal physiological processes, such as embryonic development, reproduction, and tissue remodeling, as well as in disease processes, such as arthritis and metastasis. Most MMP's are secreted as inactive proproteins which are activated when cleaved by extracellular proteinases. [provided by RefSeq, Jul 2008] (NCBI Entrez Gene Database, 64066)
Link: http://www.ncbi.nlm.nih.gov/gene/64066
Set type: interacting protein
Association: protein-protein associations from low-throughput or high-throughput protein-protein interaction data
Measurement: association by data aggregation

Genes (3):
CDH3 CDH1 TUBG1
